Module: enriched in dendritic cells (M168)
Species: Homo sapiens
Database: Blood transcription modules (Li and others, 2014)

Genes (19):
ADAM9, B3GNT5, CA2, CAPG, CLEC10A, CLEC5A, CTSB, CTSL, DAB2, EMILIN2, FAM20C, FCER1A, GGTA1, GPAT3, IL1R1, JAG1, PGD, RRAGD, TACSTD2
